# GOBP_NEGATIVE_REGULATION_OF_PEROXISOME_PROLIFERATOR_ACTIVATED_RECEPTOR_SIGNALING_PATHWAY

Organism: Mus musculus
Source: MSigDB 2026.2.Mm, GO biological process

negative regulation of peroxisome proliferator activated receptor signaling pathway

Members (6):
Asxl1 Huwe1 Paqr3 Plin5 Stub1 Twist1

Exact source: GO:0035359
